Transcription factor: ARNTL (basic helix-loop-helix ARNT like 1)
Species: Homo sapiens
Database: ChEA3 tissue library, skin
Content: genes co-expressed with the factor in samples of this tissue

Co-expressed genes (300):
PTK2B, MICAL2, KDM7A, PTPN3, PLXNA2, IRF6, ETS2, GCSAM, TNS4, TMCC3, ARHGEF5, AHNAK2, KIAA1671, MAST4, FKBP5, C1orf116, EGFR, ITPR3, IL36R, JAG1, SERPINB5, CRYBG1, MYC, FAT2, DEF6,
CELSR1, TP63, DOCK9, RASSF10, FRMD4B, KCNK1, ST14, INAVA, SMURF1, AC093162.5, IQGAP1, MAOA, KLF5, RIOK3, RASSF5, GJB3, MFSD2A, ADGRF4, PLEKHG3, ARHGEF34P, LIPG, ARHGAP27, TACSTD2, CDC50B, MYO5B,
TNFRSF10A, FERMT1, DLL1, IL18R1, C3orf52, DAPP1, PTPRE, TACC2, TXNIP, GJB4, COL17A1, FAM110C, THBD, SACK1G, MCL1, FGD6, PTGER4, EMB, GALNT3, BICD2, SACK1H, ERN1, ZFP36L1, SPINT1, OVCH2,
ARAP2, OVOL2, RNF19B, IL33R, RAB27B, B3GNT5, SUN1, CDCP1, WNT9A, SACK1F, CH507-42P11.8, KLF3, TJP2, PPL, DGKA, PAK6, NBEAL2, ANO1, PATJ, TNFAIP3, VPS13D, MMP28, NCF2, CCNG2, TC2N,
TMEM154, LAMA5, DSC3, FOXO3, RNF128, CDH1, GAREM1, ABLIM1, PROSER2, CLDN1, MST1R, FHIP1A, ITGB4, AFDN, CASZ1, IL20RA, NHSL3, EHF, ALS2CL, CTNND1, NDRG1, CDS1, RNF144B, DOK7, IFFO2,
OR10AB1P, PITPNM3, EFNB1, PTBP3, ERRFI1, USP43, LRRC8A, SLC6A2, CARD11, MFSD6, SNRK, LAMB3, ZNRF2, TPPP, NECTIN1, SACK1B, FNDC9, HBEGF, MTSS1, MISP, KLF4, TRIM35, TRIM29, BRD1, HERC3,
HIVEP1, TMOD3, DSG3, PIK3CB, PLCH2, IL1RN, MAL2, HIP1R, STRN, DIP2B, SPTBN2, SLFN5, LAMB4, ZBTB16, KIAA0040, KHNYN, PELI1, BMP2, CERS6, LRP4, DSP, PDZD2, DNAJB3P, SH3RF2, TCF20,
TGFA, ATP2C2, VEGFA, MAPK13, ARHGEF4, SOWAHC, ARHGAP25, ELF1, FLNB, ADAM8, ITGA6, CAST, WWP1, ADAM17, USP12, MPZL2, BNC1, F2RL1, ESRP1, BAIAP2L1, CHMP4C, MXD1, GPRC5C, SEMA4B, FOXA1,
STXBP2, CELSR2, DIAPH1, SIK1, SLC37A2, DUOX2, PTP4A1, JAK2, PTK6, CBLC, COL7A1, CLDN4, UGT1A6, AREG, HS3ST2, KLF13, PRKCH, MBOAT2, EPHB3, CLDN7, YBX3, JUP, PER1, GPR87, PRNP,
ATP11B, TAB3, KDM2A, WDR47, COBL, DST, WDFY2, ELMO3, IL4R, RALGAPA2, PLEC, RNF43, DDIT4, ADRB2, BTG1, ETS1, MARK2, PKP3, NKX2-8, SPINT2, COL4A5, SDC1, PPP1R13L, JAG2, PKP1,
SLC25A47P1, EXOC6B, KDM1B, MYH14, VPS4B, CNKSR1, IL18, CHST15, SYNE2, NT5C1B-RDH14, EVPL, SPEN, BAIAP2, RALGAPB, LRBA, PPIP5K1, AFAP1L2, CMIP, SVIL, EZR, RCOR1, LRRC8C, MED13L, GRHL2, ATP5MC1P6,
MAP7, FOSL2, INTS6L, RXRA, TNFRSF21, RAD51AP2, NLRP1, PARD3, SMG1, AMPD3, GRHL1, LNX2, PMEPA1, FBXL16, BICDL1, PTPN6, SRMS, GULOP, SH3TC1, RORC, PPP4R3B, LIMK2, MAP3K9, PPP1R13B, RIPK4
